Organism: Rattus norvegicus
Source: miEAA, miRBase Seed family mature

microRNAs (1):
- rno-miR-10b-5p

microRNA set: CCUGUAG
